Severe congenital neutropenia autosomal recessive 3
Homo sapiens, Enrichr library Rare Diseases AutoRIF Gene Lists

Set type: genes associated with a disease
Resource: https://amp.pharm.mssm.edu/geneshot/

Genes (66):
ABO AK2 ATF4 ATF6 ATP2A2 BCR CAD CASP3 CD177 CD19 CD34 CD4 CD40 CD40LG CDC42 CEBPA CHD2 CSF3 CSF3R CXCR2 DDIT3 EBP EIF2AK3 ELANE EPO
G6PC3 GALE GFI1 GFI1B GPI HAX1 HBB HCLS1 HP HSPA5 HUWE1 JAGN1 JAK2 KAT6A LEF1 LYN MYC NAMPT NARF POLE PPP1R15A PTPN1 PTPN6 RUNX1 SBDS
SCD SCT SH2B3 SLC2A1 SLC2A3 SLPI SRP54 STAT5A TCIRG1 TFR2 TNF TRIO TUBB1 USP8 VPS13B VPS45
